# mdr

Organism: Homo sapiens
Source: Harmonizome dataset GeneRIF Biological Term Annotations
Set type: biological term
Association: gene-biological term associations from literature-supported statements describing functions of genes
Measurement: association by literature curation

Genes (68):
- RAB6C (RAB6C, member RAS oncogene family)
- ETS2 (ETS proto-oncogene 2, transcription factor)
- BAD (BCL2 associated agonist of cell death)
- TP53 (tumor protein p53)
- PKD2 (polycystin 2, transient receptor potential cation channel)
- CD9 (CD9 molecule)
- CD14 (CD14 molecule)
- RAF1 (Raf-1 proto-oncogene, serine/threonine kinase)
- AKT1 (AKT serine/threonine kinase 1)
- RPS13 (ribosomal protein S13)
- MIR508 (microRNA 508)
- NFKB1 (nuclear factor kappa B subunit 1)
- SRI (sorcin)
- POLR1H (RNA polymerase I subunit H)
- FUT4 (fucosyltransferase 4)
- LCN2 (lipocalin 2)
- PKM (pyruvate kinase M1/2)
- C1GALT1 (core 1 synthase, glycoprotein-N-acetylgalactosamine 3-beta-galactosyltransferase 1)
- ST3GAL5 (ST3 beta-galactoside alpha-2,3-sialyltransferase 5)
- MIR16-1 (microRNA 16-1)
- COMT (catechol-O-methyltransferase)
- PPP1R1B (protein phosphatase 1 regulatory inhibitor subunit 1B)
- PPARG (peroxisome proliferator activated receptor gamma)
- VDR (vitamin D receptor)
- IL24 (interleukin 24)
- NOS3 (nitric oxide synthase 3)
- SSTR2 (somatostatin receptor 2)
- ASL (argininosuccinate lyase)
- NPC1 (NPC intracellular cholesterol transporter 1)
- BSG (basigin (Ok blood group))
- C19orf48P (chromosome 19 open reading frame 48, pseudogene)
- GSTP1 (glutathione S-transferase pi 1)
- ABCG2 (ATP binding cassette subfamily G member 2 (JR blood group))
- ABCB1 (ATP binding cassette subfamily B member 1)
- TUBB3 (tubulin beta 3 class III)
- FUT6 (fucosyltransferase 6)
- FUT8 (fucosyltransferase 8)
- JUNB (JunB proto-oncogene, AP-1 transcription factor subunit)
- CASP3 (caspase 3)
- MIR15A (microRNA 15a)
- ABCC1 (ATP binding cassette subfamily C member 1 (ABCC1 blood group))
- RAB4A (RAB4A, member RAS oncogene family)
- PRKDC (protein kinase, DNA-activated, catalytic subunit)
- ST8SIA4 (ST8 alpha-N-acetyl-neuraminide alpha-2,8-sialyltransferase 4)
- HSPD1 (heat shock protein family D (Hsp60) member 1)
- TUBB1 (tubulin beta 1 class VI)
- IL4R (interleukin 4 receptor)
- SP1 (Sp1 transcription factor)
- MIR1915 (microRNA 1915)
- MIR326 (microRNA 326)
- ABCC2 (ATP binding cassette subfamily C member 2)
- CIAPIN1 (cytokine induced apoptosis inhibitor 1)
- SLC25A13 (solute carrier family 25 member 13)
- GSTZ1 (glutathione S-transferase zeta 1)
- PGP (phosphoglycolate phosphatase)
- YBX1 (Y-box binding protein 1)
- PRKCA (protein kinase C alpha)
- LRP1 (LDL receptor related protein 1)
- MIR137 (microRNA 137)
- STAT3 (signal transducer and activator of transcription 3)
- IL5RA (interleukin 5 receptor subunit alpha)
- EGFR (epidermal growth factor receptor)
- ZKSCAN1 (zinc finger with KRAB and SCAN domains 1)
- RPL23 (ribosomal protein L23)
- BCL2 (BCL2 apoptosis regulator)
- ING4 (inhibitor of growth family member 4)
- SHH (sonic hedgehog signaling molecule)
- RELA (RELA proto-oncogene, NF-kB subunit)
